# cellular process involved in reproduction in multicellular organism

Organism: Homo sapiens
Source: Harmonizome dataset GO Biological Process Annotations
Set type: biological process
Association: gene-biological process associations from curated gene annotations
Measurement: association by literature curation

A process, occurring at the cellular level, that is involved in the reproductive function of a multicellular organism. (Gene Ontology, GO_0022412)

Genes (225):
CCNB1IP1, LIN28A, INSL6, DMRT1, MKKS, TPGS1, NANOS3, RPS6KA2, TSSK1B, HORMAD1, CASP5, ROPN1B, PABPC1L, MOV10L1, ROPN1L, DMC1, AGFG1, REC8, SPAG6, KIT, SEPTIN4, INHBB, ERCC1, FMN2, ARRB2,
PSME4, TBC1D20, KDM3A, ADAM2, QKI, FOXO3, NEURL1, BCL2L1, BMP4, TSSK6, ADAD1, BRCA2, DLD, PRKACA, TIAL1, CD9, CABYR, ASPM, ODF2, GOPC, BBS2, PAFAH1B1, PRSS42P, BBS4, SPESP1,
KLHL10, PACRG, RNF8, SLIT3, ZP3, NECTIN2, FSCN3, BAX, PLPP3, KNL1, CATSPER4, INSL3, GDF9, PIWIL1, RAN, PAQR7, BCL2, CASP2, DDX25, SRPK1, PRDM1, STRA8, ZMYND15, KMT2D, PLPP1,
PAQR8, TAF4B, KITLG, ZPBP, RPS6KB1, CELF1, TDRD6, HOOK1, FANCC, MTOR, PTK2B, DIAPH2, CEP57, SLIRP, MARF1, SOHLH1, PAQR5, SRC, MLH1, PLA2G3, RNF17, SYCP3, PYGO1, IZUMO1R, WT1,
EREG, SLC26A3, CXADR, CCNB1, ZGLP1, HMGB2, ZMIZ1, H2BC1, DZIP1, TPST2, TDRD1, IL1A, SMAD5, SPAM1, ING2, PYGO2, TDRD5, ATM, CELF4, SLC26A6, PIWIL2, CATSPER1, TBPL1, UBE2B, TSSK2,
ACVR1, YBX2, ZFP42, ROBO2, FOSL1, SPANXB1, MSH2, SIX5, GALNTL5, TDRD7, CAPZA3, NPM2, IZUMO1, PRDM14, SLIT2, CDC25B, CATSPERD, TNP1, TRIP13, MEI4, ZBTB16, TGFB1, CFTR, H1-7, DMRTC2,
AKT1, MEI1, SEC23IP, SYCP1, AFF4, MAST2, WNT4, FNDC3A, FANCG, FIGLA, TTLL5, NUP210L, PLD6, RXFP2, PTCHD3, OCA2, CRISP1, FBXO5, PANK2, SLC26A8, TMF1, NPHP1, DAZL, SPO11, STRBP,
FSHR, PDE3A, SOX3, ITGB1, FZD4, IHH, SFRP1, SERPINA5, JAM3, DND1, ANGPT2, IFT88, CXCR4, FABP9, CHD5, FOXC1, DHH, HSPA2, BSPH1, DDX20, IL1B, CATSPER3, DPY19L2, FSHB, NOBOX,
CIB1, KMT2B, TGFBR1, PDILT, TXNDC8, ETV5, SHBG, STK11, EQTN, NME5, KASH5, ZPBP2, CXCL12, PRKDC, RARA, HEXB, DDIAS, RHBDD1, INHBA, CTNNB1, ANG, SPACA1, PCSK4, EIF2S2, DEAF1

Link: http://amigo.geneontology.org/amigo/term/GO:0022412
